# scimitar syndrome

Organism: Rattus norvegicus
Source: Alliance of Genome Resources disease annotations
Evidence codes: IEA electronic annotation

A congenital heart disease that is characterized by partial or entire anomalous curved venous drainage of the right lung to the inferior vena cava, association with variable right lung and pulmonary artery hypoplasia, dextraposition of the heart and an anomalous systemic blood supply to the ipsilateral lung.

Associated genes (2):
- Pdgfra (platelet derived growth factor receptor alpha): implicated via orthology, IEA based on Pdgfra (Mmu)
- Ift88 (intraflagellar transport 88): implicated via orthology, IEA based on Ift88 (Mmu)

Identifier: DOID:4297
Synonyms: anomalous pulmonary venous return; APVR; congenital venolobar syndrome; Halasz syndrome; hypogenetic lung syndrome; mirror-image lung syndrome
Parent terms: is a congenital heart disease; is a vascular disease; is a syndrome; is a lung disease; is a Vascular Malformations; is a Respiratory System Abnormalities
